Organism: Macaca mulatta
Source: Gene Ontology annotations
Aspect: biological process
Evidence codes: IEA electronic annotation

Genes annotated directly (1):
- WNK4 (WNK lysine deficient protein kinase 4): involved in, IEA

Further genes annotated to more specific terms (10):
- EDN1 (endothelin 1)
- EDNRA (endothelin receptor type A)
- EDNRB (endothelin receptor type B)
- KCNQ1 (potassium voltage-gated channel subfamily Q member 1)
- KLHL3 (kelch like family member 3)
- MAGED2 (MAGE family member D2)
- OXSR1 (oxidative stress responsive kinase 1)
- SLC12A3 (solute carrier family 12 member 3)
- STK39 (serine/threonine kinase 39)
- WNK3 (WNK lysine deficient protein kinase 3)

GO term: renal sodium ion transport
The directed movement of sodium ions (Na+) by the renal system.
Identifier: GO:0003096
Parent terms: is a renal system process; is a sodium ion transport
Child terms with annotated genes: renal sodium ion absorption (11)
